Organism: Homo sapiens
Source: DisGeNET, all sources
Class: Disease or Syndrome

Score 0.3 or more (2):
BMP8A, BMP2

Score 0.1 to 0.3 (52):
LPA ABO F5 LPL TCF7L2 OSBPL10 COL4A1 CRP CELSR2 GOT1 HGF IL6 MMP3 NDUFB9 CNOT4 CNTN3 VIT PPP2R2C PTPN11 ATXN2 UGDH UTRN VEGFA FEZ1 TRAM2
HDAC9 TNIK MACF1 PADI4 MTHFD1L CNNM1 WWOX RBFOX1 DHX40 ZYG11B LRRTM4 TLR10 PAQR8 TRIM5 CREB3L1 SYTL3 OPN4 EFHC1 PPP4R2 RILPL2 NSMCE1 UBAC2 PDYN-AS1 PPIEL CDKN2B-AS1
UGDH-AS1 PKN2-AS1

Score below 0.1, mostly text-mined (265):
ACE, ALB, PCSK9, APOB, MTHFR, TNF, P2RY12, CCL2, THBS1, ARSA, F2, IL1B, ADA, AHSG, APOE, CST3, FABP4, HIF1A, HMGB1, HMOX1, LGALS3, MMP2, NOS3, TNFRSF11B, SHBG,
SELENBP1, ADIPOQ, CCHCR1, RETN, AGER, AGTR1, ANGPT2, AVP, B2M, CDKN1A, CHI3L1, DPP4, EDN1, F2R, F10, F11, FGF2, GCH1, CXCL8, JAK2, KNG1, LIPC, FURIN, PCYT1A, PON1,
PTX3, S100A9, SELENOP, SLC5A2, STAT3, TLR4, BEST1, PLA2G7, GDF15, PTCRA, COPD, MIR93, CERNA3, NAT2, ACR, ADD1, ADRB2, AGT, ANGPT1, APOA1, APOH, AR, ABCC6, ARG2, ALDH7A1,
ATP7B, CCND1, BCL2, BLM, CAD, CASR, CBS, CD14, CD34, CD36, SCARB1, CEBPA, CETN1, CHRNA3, CHRNB4, MAP3K8, COX8A, CS, CSF2, CSF3, CSTB, CX3CR1, CYBA, CYBB, CYP1A2,
CYP2B6, CYP2C19, DAPK3, DECR1, ATN1, DUSP5, EDNRA, MARK2, ENG, EPHB2, F3, F8, F12, F13A1, FAP, FGB, FGF1, FGG, FOXO1, FLNA, FLT1, FN1, FOS, FSHMD1A, GABPA,
GIP, GNB3, GPX4, HARS1, SERPIND1, IFNG, IL1A, IL10, IL18, KDR, IPO5, LAMP2, LDLR, LEP, MCAM, MFAP4, MMP9, MMP13, MPO, MT1B, MTTP, MYB, NFE2L2, NPY, NPPB,
NPPC, NPR3, NT5E, NUCB2, SERPINA5, ENPP1, PECAM1, ABCB1, PLG, PODXL, PON3, MAPK1, EIF2AK2, PTGS1, PTGS2, RAP2A, RBBP6, REN, SORT1, SAA1, CXCL12, SELP, SRSF5, SFTPD, SHH,
SLC25A1, SRD5A1, SRD5A2, SULT1E1, TAC1, TEK, TERF2, THBS4, TLR2, TNFRSF1A, TNFRSF1B, TP53, CRISP2, VCAM1, WRN, CUBN, BRAP, YBX3, PRKRA, TNFSF11, NR1I2, TRPA1, HGS, IL33R, ADGRG1,
TBPL1, ZEB2, NR1H4, CASP8AP2, SH2B3, ABCB6, IL18BP, PSMD14, FBLN5, TCFL5, PPARGC1A, ADAMTS13, ADAMTS5, ADAMTS7, PADI2, NLRP1, TRS-AGA2-3, ANGPTL2, PLA2G15, SOSTDC1, FGF21, EIF3K, SGSM3, SETD2, PADI1,
IL22, SDF4, BFAR, FXYD5, UGT1A1, AGGF1, ADI1, CHDH, ZNF415, ACSS2, ANGPTL8, FAM20C, RTN4, CSMD1, SLC52A2, PPP1R2C, SLC2A10, ANGPTL6, SPRTN, ANTXR1, ZGPAT, SPZ1, TRIM63, ACCS, CARD16,
NUS1, LRG1, PWAR1, TET3, PRSS55, MIRLET7G, MIR106B, MIR125A, MIR140, MIR15B, MIR18A, MIR29A, ACOD1, HLP, LOC102724560

Disease: Peripheral Arterial Diseases
UMLS: C1704436
